Organism: Caenorhabditis elegans
Source: WormEnrichr library Coexpression Predicted GO Biological Process 2018
Set type: genes predicted for the term from their co-expression with genes already linked to it

Genes (95):
- acl-14 (Phospholipid/glycerol acyltransferase domain-containing protein)
- ain-2 (ALG-1)
- arl-8 (ADP-ribosylation factor-like protein 8B)
- arx-2 (Actin-related protein 2)
- asd-1 (RRM domain-containing protein)
- atf-7 (Transcription factor atf-7)
- atg-18 (Autophagy-related protein 18)
- atg-5 (Autophagy-related protein 5)
- bath-43
- bath-44 (BTB domain-containing protein)
- C33A11.2 (Aa_trans domain-containing protein)
- cam-1 (Tyrosine-protein kinase receptor cam-1)
- cap-1 (F-actin-capping protein subunit alpha)
- cap-2 (F-actin-capping protein subunit beta)
- cbp-1 (Protein cbp-1)
- cdc-14 (Tyrosine-protein phosphatase cdc-14)
- cdc-25.2 (M-phase inducer phosphatase;M-phase inducer phosphatase cdc-25.2)
- cdc-42 (Cell division control protein 42 homolog)
- ced-4 (Cell death protein 4)
- ced-9 (Apoptosis regulator ced-9)
- cit-1.2 (Cyclin-T1.2)
- clp-4 (Calpain clp-4)
- cls-3 (Protein CLASP-3)
- cnt-2 (Arf-GAP with ANK repeat and PH domain-containing protein cnt-2)
- coh-1 (Rad21/Rec8-like protein C-terminal eukaryotic domain-containing protein;Rad21_Rec8 domain-containing protein)
- csk-1 (Serine-threonine/tyrosine-protein kinase catalytic domain-containing protein;Tyrosine-protein kinase csk-1)
- daf-1 (Cell surface receptor daf-1)
- dpy-27 (Chromosome condensation protein dpy-27)
- drap-1 (Transcription factor CBF/NF-Y/archaeal histone domain-containing protein)
- efn-4 (Ephrin-4)
- egl-27 (Egg-laying defective protein 27;GATA-type domain-containing protein)
- egrh-1 (Early growth response factor homolog 1)
- ehs-1 (Eps15 (endocytosis protein) Homologous Sequence)
- ekl-4 (DNA methyltransferase 1-associated protein 1)
- epc-1 (Enhancer of polycomb-like protein)
- epg-7 (Autophagy-related protein 11 C-terminal domain-containing protein)
- F18H3.4 (Lebercilin domain-containing protein)
- fzr-1 (Fizzy-related protein homolog)
- gsp-2 (Serine/threonine-protein phosphatase PP1-beta)
- hrpa-1 (Heterogeneous nuclear ribonucleoprotein A1)
- ipla-2 (Intracellular phospholipase A2)
- ippk-1 (Inositol-pentakisphosphate 2-kinase)
- jmjd-2 (Lysine-specific demethylase 4)
- lat-1 (Latrophilin-like protein 1)
- let-526 (ARID domain-containing protein)
- let-607 (CREB-H transcription factor homolog let-607)
- lgg-2 (Protein lgg;Protein lgg-2)
- lgl-1 (Lethal giant larvae homologue 2 domain-containing protein)
- lin-59 (putative histone-lysine N-methyltransferase lin-59)
- magi-1 (Guanylate kinase;Membrane-associated guanylate kinase, WW and PDZ domain-containing protein 2;PDZ domain-containing protein)
- mbk-2 (Dual specificity tyrosine-phosphorylation-regulated kinase mbk-2)
- mig-10 (Abnormal cell migration protein 10)
- mtm-3 (Phosphatidylinositol-3,5-bisphosphate 3-phosphatase MTMR3)
- ncl-1 (B box-type domain-containing protein;B-box type zinc finger protein ncl-1;RING-type E3 ubiquitin transferase)
- nfyb-1 (Nuclear transcription factor Y subunit nfyb-1)
- nhr-49 (NR LBD domain-containing protein;Nuclear hormone receptor family member nhr-49)
- nyn-2 (Zc3h12a-like Ribonuclease NYN domain-containing protein)
- ogt-1 (UDP-N-acetylglucosamine--peptide N-acetylglucosaminyltransferase;protein O-GlcNAc transferase)
- pbrm-1 (Bromo domain-containing protein;HMG box domain-containing protein)
- pkn-1 (protein kinase C)
- plin-1 (Perilipin-1 homolog)
- ptp-3 (Tyrosine-protein phosphatase Lar-like;protein-tyrosine-phosphatase)
- rab-14 (Ras-related protein Rab-14)
- rbr-2 (Lysine-specific demethylase rbr-2)
- rme-4 (UDENN domain-containing protein)
- sam-10 (Single-stranded DNA-binding protein homolog sam-10)
- sam-4 (BLOC-1-related complex subunit 5)
- sao-1 (GYF domain-containing protein;Suppressor of aph-1)
- sax-3 (Protein sax-3)
- scrm-1 (Phospholipid scramblase)
- set-16 (PHD-type domain-containing protein)
- sli-1 (E3 ubiquitin-protein ligase CBL)
- sma-9 (Transcription factor sma-9)
- snx-27 (Sorting nexin-27)
- sop-2 (Polycomb protein sop-2;SAM domain-containing protein)
- sor-1 (Sop-2-related protein 1)
- spk-1 (Serine/threonine-protein kinase spk-1)
- sqst-1 (ZZ-type domain-containing protein)
- sup-17 (Disintegrin and metalloproteinase domain-containing protein 10 homolog)
- swsn-1 (SANT domain-containing protein;SWI/SNF complex subunit SMARCC2;SWIRM-assoc_1 domain-containing protein)
- tam-1 (RING-type domain-containing protein)
- ten-1 (EGF-like domain-containing protein;Teneurin-1;Tox-GHH domain-containing protein)
- toca-1 (Transducer of Cdc42-dependent actin assembly protein 1 homolog)
- tol-1 (TIR domain-containing protein)
- ulp-4 (Ubiquitin-like protease 4)
- unc-101 (AP-1 complex subunit mu-1-I;MHD domain-containing protein)
- unc-108 (Ras-related protein Rab-2)
- unc-34 (VASP tetramerization domain-containing protein;VASP_tetra domain-containing protein;WH1 domain-containing protein)
- unc-84 (Nuclear migration and anchoring protein unc-84)
- vab-1 (Ephrin receptor 1)
- vps-37 (VPS37 C-terminal domain-containing protein)
- wnk-1 (Serine/threonine-protein kinase WNK)
- xpo-1 (Exportin-1 C-terminal domain-containing protein;Importin N-terminal domain-containing protein)
- zer-1 (Zyg eleven-related protein 1)
- zfp-1 (Zinc finger protein zfp-1)

Gene list: apoptotic cell clearance (GO:0043277)
